EEG with multifocal slow activity
Homo sapiens, DisGeNET, all sources

UMLS: C4023687
Class: Finding

Score 0.1 to 0.3 (41):
- AARS1 (alanyl-tRNA synthetase 1)
- ATP6V1A (ATPase H+ transporting V1 subunit A)
- CACNA1A (calcium voltage-gated channel subunit alpha1 A)
- CACNA1B (calcium voltage-gated channel subunit alpha1 B)
- CLTC (clathrin heavy chain)
- DNM1 (dynamin 1)
- EEF1A2 (eukaryotic translation elongation factor 1 alpha 2)
- FGF12 (fibroblast growth factor 12)
- GABRB2 (gamma-aminobutyric acid type A receptor subunit beta2)
- GABRG2 (gamma-aminobutyric acid type A receptor subunit gamma2)
- GRIN2A (glutamate ionotropic receptor NMDA type subunit 2A)
- GRIN2D (glutamate ionotropic receptor NMDA type subunit 2D)
- KCNA2 (potassium voltage-gated channel subfamily A member 2)
- KCNB1 (potassium voltage-gated channel subfamily B member 1)
- KIF2A (kinesin family member 2A)
- NTRK2 (neurotrophic receptor tyrosine kinase 2)
- PPP3CA (protein phosphatase 3 catalytic subunit alpha)
- SCN3A (sodium voltage-gated channel alpha subunit 3)
- SCN8A (sodium voltage-gated channel alpha subunit 8)
- SLC1A2 (solute carrier family 1 member 2)
- STXBP1 (syntaxin binding protein 1)
- YWHAG (tyrosine 3-monooxygenase/tryptophan 5-monooxygenase activation protein gamma)
- AP3B2 (adaptor related protein complex 3 subunit beta 2)
- SYNGAP1 (synaptic Ras GTPase activating protein 1)
- SYNJ1 (synaptojanin 1)
- CNKSR2 (connector enhancer of kinase suppressor of Ras 2)
- TRAK1 (trafficking kinesin protein 1)
- SZT2 (SZT2 subunit of KICSTOR complex)
- PARS2 (prolyl-tRNA synthetase 2, mitochondrial)
- NECAP1 (NECAP endocytosis associated 1)
- CYFIP2 (cytoplasmic FMR1 interacting protein 2)
- DIMT1 (DIM1 rRNA methyltransferase and ribosome maturation factor)
- ACTL6B (actin like 6B)
- WWOX (WW domain containing oxidoreductase)
- ARV1 (ARV1 fatty acid homeostasis modulator)
- UBA5 (ubiquitin like modifier activating enzyme 5)
- DHDDS (dehydrodolichyl diphosphate synthase subunit)
- PIGY (phosphatidylinositol glycan anchor biosynthesis class Y)
- NUS1 (NUS1 dehydrodolichyl diphosphate synthase subunit)
- SLC13A5 (solute carrier family 13 member 5)
- HCN1 (hyperpolarization activated cyclic nucleotide gated potassium channel 1)
